Relations of Homo sapiens SCUBE1 in MSigDB transcription factor motif sets, through Pathway Commons

SCUBE1 has its expression controlled by DBP; GATA4; LEF1; TCF3.